Transcription factor: ZNF532 (zinc finger protein 532)
Species: Homo sapiens
Database: TFLink, small- and large-scale evidence

Targets (57):
C19orf48P RIOK2 TAF6 WASF1 HOXB7 DZANK1 ACO2 RPL17 ALG2 DCTN1 COXFA4 POLR3F FARSB NSMF CNPY4 NOX4 PES1 TSNAX-DISC1 UPF2 DTNB CDCA7 PHF5A FGD3 BLCAP GOSR2
TMEM91 MRPL44 PREPL SUDS3 TSNAX RPL21 DBT DNAAF10 TBCK CAMKMT RPL17-C18orf32 RPL32 ATP5MG CDC40 SMC2 EGLN3 SNRPB EPB41 HSPA9 AIMP1 OSTC BAG6 NSUN2 SRD5A1 CTBP2
RNF187 NUP85 PNO1 GCLM CNPY3 NUP205 SEC61B
